Organism: Danio rerio
Source: Alliance of Genome Resources curated wild-type expression
Aspect: zebrafish anatomy

Genes expressed here (12):
- clu (clusterin): (Larval:Days 21-29, RNA in situ) PMID:34610312; (Juvenile:Days 30-44, RNA in situ) PMID:34610312; 6 more
- dkk3b (dickkopf WNT signaling pathway inhibitor 3b): (Juvenile:Days 30-44, RNA in situ) PMID:34610312; (Larval:Days 21-29, RNA in situ) PMID:34610312; 1 more
- enkur (enkurin, TRPC channel interacting protein): (Larval:Days 21-29, RNA in situ) PMID:34610312; (Juvenile:Days 30-44, RNA in situ) PMID:34610312
- foxj1a (forkhead box J1a): (Larval:Days 21-29, RNA in situ) PMID:34610312; (Juvenile:Days 30-44, RNA in situ) PMID:34610312; 1 more
- foxj1b (forkhead box J1b): (Juvenile:Days 30-44, RNA in situ) PMID:34610312; (Larval:Day 4, RNA in situ) PMID:30612902; 2 more
- gmnc (geminin coiled-coil domain containing): (Larval:Days 14-20, RNA in situ) PMID:34610312; (Larval:Days 21-29, RNA in situ) PMID:34610312; 1 more
- igfbp2a (insulin like growth factor binding protein 2a): (Adult, RNA in situ) PMID:34610312; (Juvenile:Days 30-44, RNA in situ) PMID:34610312; 1 more
- rbp4 (retinol binding protein 4, plasma): (Larval:Days 21-29, RNA in situ) PMID:34610312; (Juvenile:Days 30-44, RNA in situ) PMID:34610312
- sulf1 (sulfatase 1): (Hatching:Pec-fin, RNA in situ) PMID:20981828; (Hatching:Long-pec, RNA in situ) PMID:20981828
- sulf2a (sulfatase 2a): (Hatching:Long-pec, RNA in situ) PMID:20981828; (Hatching:Pec-fin, RNA in situ) PMID:20981828
- sulf2b (sulfatase 2b): (Hatching:Long-pec, RNA in situ) PMID:20981828; (Hatching:Pec-fin, RNA in situ) PMID:20981828
- trpm3 (transient receptor potential cation channel, subfamily M, member 3): (Hatching:Long-pec, RNA in situ) PMID:23908157; (Larval:Protruding-mouth, RNA in situ) PMID:23908157

Further genes annotated to more specific terms (1):
- slc16a2 (solute carrier family 16 member 2)

Structure: choroid plexus
A tuft of capillaries that project into the ventricles of the brain and secretes cerebral spinal fluid. The choroid plexus is covered by a cuboidal epithelium which maintains the integrity of the blood-brain barrier.
Identifier: ZFA:0001443
Parent terms: is a brain vasculature; part of brain
Child terms with annotated genes: choroid plexus third ventricle (1); choroid plexus fourth ventricle (1); choroid plexus epithelial cell (1)
